Organism: Homo sapiens
Source: miEAA, NPInter mature

microRNAs (11):
hsa-miR-1182, hsa-miR-1246, hsa-miR-3145-3p, hsa-miR-3159, hsa-miR-3177-3p, hsa-miR-323b-3p, hsa-miR-452-3p, hsa-miR-548l, hsa-miR-564, hsa-miR-584-5p, hsa-miR-96-3p

microRNA set: CYP2C8
